regulation of cellular response to iron ion starvation
Candida albicans SC5314, Gene Ontology annotations

Any process that modulates the frequency, rate or extent of cellular response to iron ion starvation.

Identifier: GO:1901966
Parent terms: is a regulation of response to nutrient levels; is a regulation of cellular response to stress
Regulates: regulates cellular response to iron ion starvation
Aspect: biological process
Evidence codes: IMP mutant phenotype

Genes annotated directly (1):
- SEF1 (Sef1p): acts upstream of or within, IMP PMID:38980069
